Transcription factor: ZSCAN12 (zinc finger and SCAN domain containing 12)
Species: Homo sapiens
Database: ChEA3 tissue library, liver
Content: genes co-expressed with the factor in samples of this tissue

Co-expressed genes (300):
SMARCAD1, SMARCA5, TRIP12, SCAF8, POLR2B, ZNF530, FAR1, DHX15, ZNF607, INTS2, DDX20, RPL7AP10, ZNF551, ADAM17, CEP97, ZNF146, MATR3, ZNF416, NUP133, ZNF256, SP3, SLC30A6, KIDINS220, IQCB1, ZNF304,
SF3B1, CAND1, HAUS6, ZNF484, RANBP2, SPTLC1, MTF2, NSD3, TOP2B, ZNF543, CNOT1, GTF3C3, UBA2, ZNF518B, MAP3K7, ZSCAN20, ZNF14, CCNJ, KDM5B, DDHD2, KLHL11, ARHGAP19, ZNF737, ZNF17, ZNF286A,
ZNF699, CTBP2, TTF2, STRN, ZNF730, PLEKHA8, ZNF772, ZNF134, ZFR, ZIK1, GAPVD1, CPAP, PTBP3, ZNF222, SP4, G2E3, MSANTD4, KDM3B, UBXN7, SPIN4, ACAP2, R3HCC1L, TOPBP1, ZNF12, ANAPC1,
SLC39A10, TATDN2P2, RASA1, NAA15, ACTR8, PRPF40A, PHF6, ZNF45, C4orf46, PIKFYVE, WDHD1, VPS13A, FBXO30, DDX6, CAB39, G3BP2, HNRNPC, RIF1, UBR5, CKAP5, FUBP1, DDB1, ZNF845, NCBP1, RC3H2,
SNX32, DHX9, HSF2, DCAF16, NUP205, NSMAF, PRR14L, ZNF227, XPO1, AC084219.2, ZNF225, XPO4, PGBD1, ZGRF1, C10orf88, RAB23, ZUP1, HNRNPK, ERI1, NRAS, XRCC5, VIRMA, MCMBP, CLTC, TAF5,
GTF2H3, ANKRD27, STXBP5, EDRF1, EXOC1, HIPK1, DBF4, WDFY1, ZNF197, SNX13, PPAT, TEX10, NAA25, BLM, DDX52, RBM12, HSPA13, IARS1, USP34, SLC71A2, STIL, PLK4, ASCC3, SMG8, SGO2,
AREL1, EIF3A, MEX3C, SMCHD1, ZNF711, ZNF724, ZBED4, POFUT3, MED23, PDCL, CSDE1, SUV39H2, GALNT7, CHEK1, ATP7A, RBM12B, SPRTN, ZNF79, NSD1, OSBPL8, ZNF317, KLHL9, HFM1, SENP6, IREB2,
SLC25A36, ZKSCAN5, ZNF649, USP25, SLK, VN1R81P, SPART, IGF2BP3, ZNF627, SMC3, ZNF614, ZNF229, FBXO45, CAPRIN1, BTBD7, AQR, MED17, MFAP3, ZNF510, DCLRE1B, RPS6KB1, PCNX4, USP24, CCDC136, ZNF230,
ZNF708, FOCAD, SF3B3, DDX50, GIGYF2, ZNF431, AP4E1, LSM11, HEATR1, RBM15, NEDD1, MTREX, EXOC5, ZNF207, NUP58, ZNF714, RALGAPB, TAF1B, DHX32, ZNF549, RBL1, SPTLC2, NUDT21, CPSF2, AGTPBP1,
CCP110, TGS1, CEP295, GSTCD, KDM1A, ATP6V0A2, MGA, ZNF850, SINHCAF, ZSCAN25, TNKS2, ZNF625, MIS18BP1, LARS1, NUP93, BRIP1, ZNF184, ADNP2, FBXO5, COG5, USP32P3, CSNK2A1, ZNF280C, USP37, DCAF7,
ATP11B, U2SURP, DNM1L, PKN2, MSH6, EPRS1, RABGAP1, PRDM10, TASOR, KNTC1, TLK2, RAD54B, UBR1, PSPC1, DIAPH3, NUP153, HDAC2, CLASP2, DNA2, THAP12, NPAT, ZNF776, LIN9, GNAI3, BTAF1,
MSH2, ZFP30, XPOT, BTRC, WRN, MFN1, BCAT1, FBXO34, OSBPL3, SPTY2D1, ZNF28, SOCS4, POLQ, SUPT16H, G3BP1, BORA, ZNF175, NSD2, ZNF644, CDC7, SMC2, GTF3C4, DDX3X, SCML2, MED13L
